Gene set: SKG-II
Species: Homo sapiens
Database: Enrichr library DepMap CRISPR GeneDependency CellLines 2023
Set type: genes whose CRISPR knockout reduces the fitness of a cancer cell line
Resource: https://depmap.org/

Genes (296):
AARS2, ADAT3, AGAP2, AGAP9, ALG8, AMY2A, ANAPC13, ANKRD49, APC, AQP7, ARHGAP11A, ARHGAP29, ARID2, ARPC2, ASH2L, ATP23, ATP5MC2, ATXN10, BAP1, BET1, BIRC6, BRAP, BRCA2, BRD2, BRD7,
BRMS1, BTAF1, C18ORF21, C9orf78, CA5A, CACYBP, CAD, CAMLG, CAND1, CDIN1, CEP43, CERS2, CHTF18, CHTF8, CHTOP, CIAO2A, CMC1, CNIH2, CNN2, CNOT11, COA5, COASY, COPS7A, COX6B1, COXFA4,
CPAMD8, CTC1, CUL2, CWC25, DCP2, DDA1, DDN, DDX1, DHX35, DIAPH3, DICER1, DIDO1, DLST, DNAJA1, DNAJC19, DPY19L2, DSCC1, DUXA, E2F3, EAF1, EEFSEC, EFR3A, EHMT2, ELAVL1, ELOF1,
ENO1, ENSA, ERBB2, ERBB3, ESCO2, EXOC4, FAF2, FIS1, FOSL1, GJA3, GMNN, GOLGA6D, GOLGA8N, GOLGA8R, GPAT2, GPI, GTF3C6, GTSE1, H2AC7, H2AC8, H2BC3, H3-4, H4C3, HAPLN2, HAPSTR1,
HCN2, HECTD1, HEXIM1, HK2, HNRNPA1, HNRNPA1L2, HNRNPA2B1, HSF1, HSP90AA1, IDH3A, IMMT, IMPDH2, INTS14, INTS15, JUNB, KATNB1, KCTD10, KDM8, KLF16, KLF5, KMT2D, KNTC1, KRAS, KRTAP5-1, KRTAP5-3,
LAMTOR4, LARS2, LCE3A, LDB1, LENG8, LIN54, LRRC37A2, LSM12, LST1, MAPRE1, MARCHF5, MATN1, MED7, METTL15, MIX23, MLX, MRE11, MRPL12, MRPL14, MRPL18, MRPL19, MRPL28, MRPL40, MRPL50, MRPS25,
MRPS27, MRPS35, MRPS6, MUS81, MYBL2, MYO1H, NAA30, NAA35, NACA2, NAF1, NCOA4, NDUFA13, NDUFS2, NDUFV1, NFIC, NR2C2AP, NRBF2, NSMCE1, NSMCE2, NUP35, NUTM2A, OR4C46, OR4D9, OR6C6, OR8I2,
ORC3, OST4, OTUD5, P2RY6, PALB2, PARL, PBX2, PC, PDCD5, PDCL3, PEX1, PEX11B, PFDN4, PIK3R4, PKN2, PNISR, POLR1G, POLR2M, POTEH, PRAMEF18, PRDM10, PRDX2, PRKRIP1, PRRC2A, PTDSS1,
PTTG1, QRICH1, QRSL1, RAB6A, RAB7A, RANBP1, RB1CC1, REV3L, RFC1, RGPD4, RICTOR, RNF123, RNF168, RNF40, RPRD1B, RRAGA, RRAGC, RTRAF, RTTN, SCAF1, SCNM1, SCYL1, SDHAF2, SEPHS1, SEPHS2,
SEPSECS, SETD1B, SHC1, SLC25A38, SLC2A1, SLC4A7, SLC7A5, SLMAP, SNRNP48, SNRPA, SPAG5, SPATA31A7, SSBP3, STARD7, STN1, STX4, SURF4, SVBP, TACC3, TADA2A, TBC1D10C, TEAD1, TEAD4, TECR, TEN1,
THRAP3, THUMPD1, TKT, TMCO6, TMEM167A, TMSB10, TNPO1, TPRKB, TRIM28, TRIP13, TRMT10C, TRNAU1AP, TSEN34, TUBD1, TXNRD1, UBA6, UBE2H, UBE2S, UBE2V1, UBE3A, UBR5, UFC1, UGCG, UMPS, USE1,
UTP14A, VCPIP1, VEZT, VPS52, VPS54, VTI1B, WDR26, XRCC2, YAP1, YEATS2, YTHDF2, ZBTB12, ZER1, ZFP36L1, ZFX, ZNF273, ZNF511, ZNF593, ZNF658, ZNF91, ZNHIT1
